Organism: Xenopus tropicalis
Source: Gene Ontology annotations
Aspect: molecular function
Evidence codes: IBA biological aspect of ancestor; IEA electronic annotation

Genes annotated directly (3):
- ampd2: enables, IEA; IBA
- ampd1: enables, IEA; IBA
- ampd3: enables, IEA; IBA

GO term: AMP deaminase activity
Catalysis of the reaction: AMP + H2O = IMP + NH4+.
Identifier: GO:0003876
Synonyms: adenylate deaminase reaction
Parent terms: is a adenosine-phosphate deaminase activity
